Organism: Sus scrofa
Source: Gene Ontology annotations
Aspect: biological process
Evidence codes: IBA biological aspect of ancestor; IEA electronic annotation; ISS sequence or structural similarity

Genes annotated directly (2):
- FSD1 (fibronectin type III and SPRY domain containing 1): involved in, IBA; IEA
- RACK1 (receptor for activated C kinase 1): involved in, ISS

Genes annotated directly: involved in, IEA (13):
KAT14, DR1, DLL1, KAT2A, KIF18B, TADA2A, ZZZ3, MBIP, CIB1, SGF29, PLK3, YEATS2, TADA3

Further genes annotated to more specific terms (82):
POU5F1, TGFB2, PIK3R4, GPR15LG, RAB11FIP3, CETN2, TAL1, WNK1, BECN1, PKN2, SUSD2, ZFYVE19, RXFP3, SIRT2, PLK1, EVI2B, FGF1, CENPV, DRD3, LBH, KIF20B, BIRC6, SH3GLB1, GIPC1, SFRP2,
DCDC1, KIF20A, PDXP, KLHL9, MDK, CCDC66, INSC, MAP10, BLM, A0A287AFW9, PIN1, SPAST, ARF6, ANKRD53, ZFYVE26, ZDHHC18, PIK3C3, AURKB, GIT1, RAB11A, NUP62, SETD2, CSPP1, CIT, MYC,
CDC6, E2F8, UVRAG, HTR2B, TAS1R2, MLLT3, CDC14B, CUL3, NANOG, KLHL13, VPS4A, RACGAP1, TXNIP, PRKCE, MAP9, PRC1, EXOC7, RHOA, CDC42, AHCTF1, SSTR5, AURKA, NKX3-1, E2F7, CCP110,
TP63, KDF1, PKP4, CXCR5, BCL2L1, KIF14, SHH

GO term: regulation of cell division
Any process that modulates the frequency, rate or extent of the physical partitioning and separation of a cell into daughter cells.
Identifier: GO:0051302
Parent terms: is a regulation of cellular process
Regulates: regulates cell division
Child terms with annotated genes: regulation of asymmetric cell division (2); regulation of epidermal cell division (3); regulation of cytokinesis (61); positive regulation of cell division (38); negative regulation of cell division (10); regulation of stem cell division (5)
